Organism: Rattus norvegicus
Source: Gene Ontology annotations
Aspect: molecular function
Evidence codes: IBA biological aspect of ancestor; IEA electronic annotation; ISO sequence orthology

Genes annotated directly (3):
- Steap2 (STEAP2 metalloreductase): enables, IBA; IEA; ISO
- Steap3 (STEAP3 metalloreductase): enables, IBA; ISO
- Steap4 (STEAP4 metalloreductase): enables, IBA; ISO

Shown not to apply (1):
- Steap1 (STEAP family member 1): enables, ISO

GO term: cupric reductase (NADH) activity
Catalysis of the reaction: 2 Cu2+ + NADH = 2 Cu+ + H+ + NAD+.
Identifier: GO:0008823
Parent terms: is a oxidoreductase activity, acting on metal ions, NAD or NADP as acceptor
